Kinase: LMTK2 (lemur tail kinase 2)
Organism: Homo sapiens
Source: KEA3, HIPPIE library
Content: binding partners from HIPPIE

Interacting proteins (32):
ESR2, ILKAP, PPM1A, PPP3CB, CDC25C, DUSP29, PPM1F, MYO6, CDC14A, PTPN6, CAMK2D, DUSP6, DUSP19, PTPRR, CDK5R1, TRIM25, PTPDC1, PTPN12, PTPRM, MTMR6, PPP1CA, PPP1CC, STYX, SORT1, PPP1CB,
PPP1R2, SLC34A2, PPM1K, PPP1R3A, TPTE2, CDK5, LMTK2
